CLEMIZOLE
Homo sapiens, Harmonizome dataset DGIdb Drug Targets 2026

Link: https://dgidb.org/results?searchType=drug&searchTerms=CLEMIZOLE
Set type: drug
Association: protein-drug associations by data aggregation and curation
Measurement: association by data aggregation

Genes (9):
- TRPC4 (transient receptor potential cation channel subfamily C member 4)
- TRPC3 (transient receptor potential cation channel subfamily C member 3)
- TRPC6 (transient receptor potential cation channel subfamily C member 6)
- TRPC5 (transient receptor potential cation channel subfamily C member 5)
- HIF1A (hypoxia inducible factor 1 subunit alpha)
- CYP2C19 (cytochrome P450 family 2 subfamily C member 19)
- CYP1A2 (cytochrome P450 family 1 subfamily A member 2)
- CYP2D6 (cytochrome P450 family 2 subfamily D member 6 (gene/pseudogene))
- CYP3A4 (cytochrome P450 family 3 subfamily A member 4)
